Relations of Homo sapiens GRIPAP1 in curated interaction databases, through Pathway Commons

GRIPAP1 interacts with AARD (IntAct/BioGRID) [PMID 32296183]; ACE2 (BioGRID) [PMID 34709727]; ACTB (BioGRID) [PMID 35831314]; ADRM1 (BioGRID) [PMID 35831314]; ANKRD11 (IntAct/BioGRID) [PMID 32296183]; ARHGEF1 (BioGRID) [PMID 35831314]; ARL15 (IntAct/BioGRID/HPRD) [PMID 16169070]; ARL4C (BioGRID) [PMID 35844135]; ARL8A (BioGRID) [PMID 35844135]; ARL8B (BioGRID) [PMID 35844135]; ATG16L1 (BioGRID) [PMID 37689310]; ATG5 (IntAct/BioGRID) [PMID 32296183]; BICD2 (BioGRID) [PMID 28718761]; BMAL1 (IntAct/BioGRID) [PMID 27173435]; BRK1 (BioGRID) [PMID 33961781]; BYSL (IntAct/BioGRID) [PMID 32296183]; CALB1 (BioGRID) [PMID 33961781]; CASP3 (BioGRID/HPRD) [PMID 10896157, 12207967]; CAVIN1 (IntAct/BioGRID) [PMID 27173435]; CBX8 (IntAct/BioGRID) [PMID 32296183]; CCDC103 (IntAct/BioGRID) [PMID 32296183]; CCDC183 (IntAct/BioGRID) [PMID 26186194, 28514442, 33961781]; CCDC185 (IntAct/BioGRID) [PMID 32296183]; CCDC187 (BioGRID) [PMID 32296183]; CCDC93 (IntAct/BioGRID) [PMID 27173435].
GRIPAP1 interacts with CCHCR1 (IntAct/BioGRID) [PMID 27173435]; CCNH (IntAct/BioGRID) [PMID 32296183]; CCNT1 (BioGRID/HPRD) [PMID 11704662]; CCT3 (BioGRID) [PMID 35831314]; CCT7 (BioGRID) [PMID 35831314]; CCT8L2 (BioGRID) [PMID 33961781]; CDC37 (IntAct/BioGRID) [PMID 32296183]; CEP250 (BioGRID) [PMID 33961781]; CEP57L1 (IntAct/BioGRID) [PMID 32296183]; CEP63 (IntAct) [PMID 35709258]; CFAP184 (BioGRID) [PMID 33961781]; CFAP53 (IntAct/BioGRID) [PMID 32296183]; CFTR (IntAct) [PMID 36012204]; CGNL1 (IntAct/BioGRID) [PMID 28514442]; CLOCK (IntAct/BioGRID) [PMID 27173435]; CLTA (BioGRID) [PMID 34079125]; CTAGE1 (IntAct/BioGRID) [PMID 30021884]; CWF19L2 (IntAct/BioGRID) [PMID 32296183]; CYB5D2 (IntAct/BioGRID) [PMID 28514442, 33961781]; DAXX (IntAct/BioGRID) [PMID 32296183]; DISC1 (BIND/IntAct/BioGRID) [PMID 14623284, 29961565, 31413325, 32296183, 33961781]; DUSP26 (IntAct/BioGRID) [PMID 32296183]; DZIP3 (IntAct/BioGRID) [PMID 27173435]; EEF1AKMT3 (BioGRID) [PMID 33961781]; EHHADH (IntAct/BioGRID) [PMID 32296183].
GRIPAP1 interacts with EIPR1 (IntAct/BioGRID) [PMID 27173435]; ELOA (IntAct/BioGRID) [PMID 32296183]; ENKD1 (IntAct/BioGRID) [PMID 32296183]; ENTREP1 (IntAct) [PMID 34927784]; EXOC1 (IntAct/BioGRID) [PMID 28514442, 31413325, 33961781]; FAM161A (IntAct/BioGRID) [PMID 32296183]; FAM50B (IntAct/BioGRID) [PMID 32296183]; FAM90A1 (IntAct/BioGRID) [PMID 32296183]; FEM1A (BioGRID) [PMID 33961781]; FGFR1 (IntAct/BioGRID) [PMID 35384245]; FGFR4 (IntAct/BioGRID) [PMID 35384245]; FXR1 (IntAct/BioGRID) [PMID 21653829]; GAS8 (IntAct/BioGRID) [PMID 32296183]; GIT2 (IntAct/BioGRID) [PMID 27173435]; GLMN (BioGRID) [PMID 35831314]; GOLGA5 (IntAct/BioGRID) [PMID 27173435]; GRB14 (BIND) [PMID 14623284]; GRIA1 (HPRD) [PMID 10896157]; GRIP1 (BioGRID) [PMID 10896157]; GRM7 (HPRD) [PMID 11891216]; HAUS6 (IntAct/BioGRID) [PMID 27173435]; HDAC4 (IntAct/BioGRID) [PMID 32296183]; HERC1 (BioGRID) [PMID 22863883]; HMG20A (IntAct/BioGRID) [PMID 27173435]; HNRNPH1 (BioGRID) [PMID 26760575].
GRIPAP1 interacts with HSPA1A (BioGRID) [PMID 32687490]; HSPA1B (BioGRID) [PMID 32687490]; HSPA4L (BioGRID) [PMID 35831314]; HSPA7 (BioGRID) [PMID 32687490]; HSPB1 (IntAct/BioGRID) [PMID 25277244]; IFITM1 (BioGRID) [PMID 34709727]; IFITM3 (BioGRID) [PMID 34709727]; INF2 (BioGRID) [PMID 33961781]; ING4 (IntAct/BioGRID) [PMID 32296183]; ING5 (IntAct/BioGRID) [PMID 32296183]; ISCA1 (BioGRID) [PMID 33961781]; KCNK3 (IntAct) [PMID 36012204]; KDM1A (IntAct/BioGRID) [PMID 27173435]; KRT23 (BioGRID) [PMID 33961781]; KRT8 (BioGRID) [PMID 34079125]; LAMP2 (BioGRID) [PMID 34079125]; LAMTOR1 (BioGRID) [PMID 34079125]; LARP1 (BioGRID) [PMID 35831314]; LNX1 (IntAct/BioGRID) [PMID 32296183]; MAGEA9 (BioGRID) [PMID 33961781]; MAGEA9B (BioGRID) [PMID 33961781]; MAP3K1 (BioGRID) [PMID 25260751]; MAX (IntAct/BioGRID) [PMID 27173435]; MEOX2 (BioGRID) [PMID 32296183]; MFAP1 (IntAct/BioGRID) [PMID 32296183].
GRIPAP1 interacts with MLLT6 (IntAct/BioGRID) [PMID 32296183]; MYL6 (BioGRID) [PMID 22863883]; NCKAP5L (IntAct/BioGRID) [PMID 27173435]; NDEL1 (IntAct/BioGRID) [PMID 28514442, 33961781]; NPAS1 (BioGRID) [PMID 33961781]; NUAK2 (IntAct/BioGRID) [PMID 32296183]; NUF2 (IntAct/BioGRID) [PMID 27173435]; OGA (BioGRID) [PMID 35831314]; OIP5 (IntAct/BioGRID) [PMID 27173435]; PARN (BioGRID) [PMID 35831314]; PBK (BioGRID) [PMID 35831314]; PDIA4 (IntAct/BioGRID) [PMID 30021884]; PHF21A (IntAct/BioGRID) [PMID 27173435]; PHLDB3 (IntAct/BioGRID) [PMID 27173435]; PIBF1 (BioGRID) [PMID 32296183]; PKN3 (IntAct/BioGRID) [PMID 27173435]; PKNOX2 (BioGRID) [PMID 33961781]; PKP2 (IntAct/BioGRID) [PMID 32296183]; PPP1CB (BioGRID) [PMID 35831314]; PPP1R18 (IntAct/BioGRID) [PMID 32296183]; PRKD1 (BioGRID) [PMID 33961781]; PRPF18 (IntAct/BioGRID) [PMID 32296183]; PSMB1 (IntAct/BioGRID) [PMID 32296183]; PSMD9 (IntAct/BioGRID) [PMID 27173435]; QKI (BioGRID) [PMID 33961781].
GRIPAP1 interacts with RAB11A (BioGRID) [PMID 34079125, 37232246]; RAB25 (BioGRID) [PMID 37232246]; RAB35 (BioGRID) [PMID 34079125]; RAB4A (IntAct/BioGRID) [PMID 21988832, 32296183, 34079125, 37232246]; RAB5A (BioGRID) [PMID 34079125]; RAB7A (BioGRID) [PMID 34432599]; RAB9A (BioGRID) [PMID 34079125]; RABEP1 (IntAct/BioGRID) [PMID 27173435]; RABGAP1L (IntAct/BioGRID) [PMID 27173435]; RABGEF1 (IntAct/BioGRID) [PMID 27173435]; RAD1 (BioGRID) [PMID 35831314]; RCOR1 (IntAct/BioGRID) [PMID 27173435]; RCOR3 (IntAct/BioGRID) [PMID 32296183]; RHOG (BioGRID) [PMID 31871319]; RIGI (BioGRID) [PMID 32513696]; RPL13 (BioGRID) [PMID 35831314]; RPRD1A (IntAct/BioGRID) [PMID 27173435]; RPS2 (BioGRID) [PMID 35831314]; S100A6 (BioGRID) [PMID 33961781]; SMAD2 (HPRD) [PMID 15761153]; SMAD4 (BioGRID) [PMID 31932471]; SMARCE1 (IntAct/BioGRID) [PMID 32296183]; SMURF1 (HPRD) [PMID 15761153]; SNAPC5 (IntAct/BioGRID) [PMID 32296183]; SNW1 (IntAct/BioGRID) [PMID 32296183].
GRIPAP1 interacts with SPP1 (BioGRID) [PMID 22779921]; STAP1 (IntAct/BioGRID) [PMID 32296183]; STING1 (IntAct) [PMID 29251827]; STX4 (BioGRID) [PMID 34079125]; STX6 (BioGRID) [PMID 34079125]; STX7 (BioGRID) [PMID 34079125]; TBC1D30 (IntAct/BioGRID) [PMID 32296183]; TCEA2 (IntAct/BioGRID/HPRD) [PMID 15507123, 32296183]; TCP10L (IntAct/BioGRID) [PMID 28514442, 32296183, 33961781]; TCP10L2 (BioGRID) [PMID 26186194, 28514442]; TCP10L3 (BioGRID) [PMID 33961781]; TEPSIN (IntAct/BioGRID) [PMID 32296183]; TES (HPRD) [PMID 12571287]; TFPT (IntAct/BioGRID) [PMID 27173435, 33961781]; TFRC (BioGRID) [PMID 34709727]; TGOLN2 (IntAct/BioGRID) [PMID 29568061]; THAP11 (IntAct/BioGRID) [PMID 27173435]; TMPRSS4 (BioGRID) [PMID 34709727]; TRAF2 (IntAct/BioGRID) [PMID 32296183]; TRIM67 (BioGRID) [PMID 36215168]; TSGA10IP (IntAct/BioGRID) [PMID 32296183]; TSHZ2 (IntAct/BioGRID) [PMID 32296183]; TSNAX (IntAct/BioGRID) [PMID 32296183]; TTC23 (IntAct/BioGRID) [PMID 32296183]; TUBA8 (BioGRID) [PMID 32296183].
GRIPAP1 interacts with TUFT1 (IntAct/BioGRID) [PMID 27173435]; UBA1 (IntAct) [PMID 25260751]; UBE2N (IntAct) [PMID 25260751]; UBE2V1 (IntAct) [PMID 25260751]; USO1 (BioGRID) [PMID 33961781]; USP2 (IntAct/BioGRID) [PMID 32296183]; VPS33B (BioGRID) [PMID 29778605]; VPS50 (IntAct/BioGRID) [PMID 27173435]; VPS51 (IntAct/BioGRID) [PMID 27173435]; VPS53 (IntAct/BioGRID) [PMID 27173435]; YEATS4 (IntAct/BioGRID) [PMID 27173435]; ZMAT2 (IntAct/BioGRID) [PMID 32296183]; ZNF219 (IntAct/BioGRID) [PMID 32296183]; ZNF250 (IntAct/BioGRID) [PMID 32296183]; ZNF35 (IntAct/BioGRID) [PMID 32296183]; ZNF365 (BioGRID) [PMID 33961781]; ZNF835 (IntAct/BioGRID) [PMID 32296183]; ZRANB1 (BioGRID) [PMID 35944360].
GRIPAP1 is in a complex with GRIP1 (CORUM) [PMID 10896157].